Phenotype: decreased circulating noradrenaline level
Species: Mus musculus
Database: Mouse Genome Informatics, Mammalian Phenotype annotations of single-gene genotypes
Description: less than the normal blood amount of the hormone secreted by the adrenal medulla and acts as a neurotransmitter in the sympathetic peripheral nervous system and in some tracts of the CNS; noradrenaline is the demethylated biosynthetic precursor of epinephrine
Identifier: MP:0005664
Synonyms: decreased circulating norepinephrine level; reduced circulating noradrenaline level
Parent terms: is a abnormal circulating noradrenaline level; is a decreased noradrenaline level; is a decreased circulating hormone level

Genes whose perturbation gives this phenotype (6):
- Egln3 (egl-9 family hypoxia-inducible factor 3): Egln3<tm1Pjr>/Egln3<tm1Pjr> PMID:18332118
- Bmal1 (basic helix-loop-helix ARNT like 1): Bmal1<tm1Bra>/Bmal1<tm1Bra> PMID:17360665
- Npas2 (neuronal PAS domain protein 2): Npas2<tm1Slm>/Npas2<tm1Slm> PMID:17360665
- Nr3c1 (nuclear receptor subfamily 3, group C, member 1): Nr3c1<tm1Gsc>/Nr3c1<tm1Gsc> PMID:10357937; Nr3c1<tm2.1Gsc>/Nr3c1<tm2.1Gsc> PMID:10357937
- Epas1 (endothelial PAS domain protein 1): Epas1<tm1Rus>/Epas1<tm1Rus> PMID:9808618
- Ffar3 (free fatty acid receptor 3): Ffar3<tm1Gzt>/Ffar3<tm1Gzt> PMID:21518883
